# GOBP_RESPONSE_TO_ODORANT

Organism: Mus musculus
Source: MSigDB 2026.2.Mm, GO biological process

response to odorant

Members (8):
- Cfap69 (cilia and flagella associated protein 69)
- Cngb1 (cyclic nucleotide gated channel beta 1)
- Cntnap2 (contactin associated protein-like 2)
- Ctsh (cathepsin H)
- Fgf13 (fibroblast growth factor 13)
- Hspa8 (heat shock protein family A (Hsp70) member 8)
- Mmp14 (matrix metallopeptidase 14 (membrane-inserted))
- Slc24a4 (solute carrier family 24 (sodium/potassium/calcium exchanger), member 4)

Exact source: GO:1990834
